Therapeutic Target Database, discontinued target

Drugs by highest clinical status
Discontinued in Phase 2: Repifermin (modulator)

Function: Plays an important role in the regulation of embryonic development, cell proliferation and cell differentiation. Required for normal branching morphogenesis. May play a role in wound healing.
Class: Growth factor
Synonyms: Fibroblast growth factor 10; FGF10
Gene: FGF10
Target: Fibroblast growth factor-10 (FGF10)
